# GBX2 (gastrulation brain homeobox 2)

Organism: Homo sapiens
Source: ChEA3 tissue library, colon
Content: genes co-expressed with the factor in samples of this tissue

Co-expressed genes (300):
PRRX2, LYPD1, LCE2A, LCE2C, FZD2, NSG1, PLAT, LCE2B, F3, WNT5B, ADAMTS19, ITGA8, PCDH18, PAMR1, WFDC1, TBX2, LGALS1, HBBP1, SYPL2, SLC14A1, PLPP4, STMN1P2, FOXL1, PCSK6, KRTAP2-1,
PLAU, AC004129.7, KRTAP17-1, COLEC10, CD248, LPAR3, BDKRB1, COL1A1, HIGD1AP11, PSG5, KRTAP4-12, TMEM158, TFAP2A, LOXL2, RP11-100G15.7, LRRC15, PDCL2P2, P3H2, KRT34, LOC102723475, BDNF, LCE4A, CD44, ADAMTS5, NETO1,
MRC2, RTL3, COL12A1, ECM1, SLC25A1P1, SPOCD1, VAT1L, BMERB1, RGS20, CHAC1, GPR176, PITX1, LBH, MGARP, KRTAP1-5, KISS1, KCNH1, SYDE1, AHRR, GLT8D2, OR7E47P, FJX1, PDCD1LG2, FAM20C, CAV2,
SIX1, EFEMP2, INMT, COL1A2, AC108463.2, TMEM119, TSPAN4, GFRA1, FIBIN, CBLN2, GPC1, ZNF469, SCN3A, RIPOR3, FSTL1, UCN2, OLFML1, KCNF1, BEX3, PRAF2, AC006960.5, SYNGR1, RP11-298A10.2, ADAM19, IKBIP,
KLHL29, P3H3, VASN, SAMD14, HS3ST3A1, SALL1, GLIS2, COL11A1, PPME1, TCF21, SPARC, NR2F1, PTGER1, SCARF2, LHFPL6, TP53I11, MYOZ1, RPL23AP84, COL4A6, CTA-253N17.1, HSPA2, CTD-2228K2.1, RTL8C, RP11-989E6.13, FOSL1,
FOXF1, ABCC4, NCKAP5, ECEL1P2, CHRM2, TNFRSF12A, ARSI, CTC-260E6.2, RP11-736N17.9, TMEM130, TPM2, ITGB5, IGFBP7, ADAMTS7, GPX8, REEP2, SCUBE1, CHN1, RECK, ACKR3, FSTL3, MEIS3, KIRREL1, COL6A1, SPRY4,
TMTC1, NAT14, AMOTL2, STC2, NBPF3, PDGFC, TOX2, GPR37, H2BW2, KB-1027C11.4, ARMC9, EVA1A, GGN, TRBV7-5, CAV1, DRAM1, ANTXR1, B3GNT9, RUSC2, TWSG1, KCNG2, AC112497.1, FGFR1, LRRC17, EVA1B,
HS3ST5, MRAS, DUSP7, CDR2L, VKORC1, ANXA5, CORO2B, NTF3, HMGN1P3, CD274, STK32B, SLC27A6, PELO, COL4A5, SLC39A13, GLI2, SHISA4, TPBG, RTL8B, KIFC3, PFKP, USP46, ABCC1, RP11-217F16.1, ST3GAL5,
RP4-713B5.2, DLL4, CLEC11A, BYSL, WNT5A, CPZ, LRRC3, SLC16A6, DBN1, SRRM3, COPZ2, ZNF579, FKBP10, DUSP14, LOXL3, DKK3, FSCN1, TUBB6, ACTB, KTI12, ACVR1, COCH, FOXF2, GALNT18, SYT15,
POPDC3, C1QTNF2, OSMR, SOX12, C1orf198, STEAP3, ZNF668, TMEM132A, KRTAP2-3, MMP17, RDH10, OGFRL1, TMEM240, CTD-2224J9.4, LL0XNC01-240C2.1, DENND2A, RND3, CHST14, TRPA1, ADAMTS12, UMODL1, FZD8, BMP2, ALPK2, KLC2,
PVR, TRBV26OR9-2, PODN, SLC16A3, BMP10, COX6CP13, WNT16, UBTD1, GPR63, SH3RF3, COL5A1, IRS1, ANGPT1, CTC-503J8.2, ERFE, GRIA4, GPC4, PRNP, MATN3, ESPNL, ZFAND5, PDLIM4, RP13-685P2.7, CTU2, GAMT,
PLOD1, B3GALNT1, EID2, RP11-359E7.3, WWC2, CTA-276O3.4, GCLM, NLGN2, AC006987.5, SLC35F3, ICAM5, SPATA9, CST6, TRAM1, ZNF281, CSGALNACT2, RP11-152F13.10, MFGE8, TGM2, ANKRD2, ADGRB2, C11orf68, RP11-253M7.3, HS6ST1, SH2D5
